GeneRIF Biological Term Annotations
Organism: Homo sapiens
Source: Harmonizome
Statements describing functions of genes distilled from biomedical publications

## fec
Genes: ERBB2, TP53, TYMS

## isg20
interferon stimulated exonuclease gene 20kDa.  (NCBI Entrez Gene Database, 3669)
Genes: DAXX, IFITM2, IFITM3, ISG20, RSAD2, SP100

## hepatomegaly
Abnormally increased size of the liver. (Human Phenotype Ontology, HP_0002240)
Genes: HADH, LIPA, LTBR

## baec
Genes: BIRC3, IL13, IL4, SERPINE1

## lynestrenol
Genes: CYP2C19, CYP2C9, CYP3A4

## pxxdy
Genes: CD3E, NCK2

## mhc1
Genes: IGF1, PKN2, THOP1

## nab1
NGFI-A binding protein 1 (EGR1 binding protein 1).  (NCBI Entrez Gene Database, 4664)
Genes: NAB1, PTGES

## sw1353
Genes: IL1A, IL6, MIR518B, MMP1, MMP13

## t29
Genes: BRD4, CDK9, TGFB1

## fibrocalculous
Genes: ACE, REG1A, REG1B

## dura
Genes: AQP1, ICAM1, ITGAL, ITGB2

## hassles
Genes: COMT, CTLA4, DRD4

## arq
Genes: MET, REN

## mirna145
Genes: BMP4, EWSR1, FLI1, GATA6, MIR145, SOX2

## indica
Genes: ABCB1, TLR4

## bubble
Genes: AICDA, GTF2B, PML, RARA, WRN

## positie
Genes: IL7, IL7R

## mirna320a
Genes: BIRC5, ETV6, MIR320A, MIR494, RUNX1

## p53ctd
Genes: MED1, MED17

## crisscross
Genes: GJA1, MX1

## grasp55
Genes: FURIN, GORASP1, GORASP2, MMP14

## mir175p20a
Genes: CDKN1A, MIR17, MIR20A, TP53INP1

## mir31fih1
Genes: HIF1AN, MIR31

## mir305p
Genes: BCL9, MIR30A

## hyperemesis
Genes: ADA, CGB3, GHRL, PAPPA, PON1, TNF

## t32
Genes: FGFR1, ZMYM2

## p21sdi1
Genes: CDKN1A, MIR93, TP53

## mirna196a2
Genes: MIR146A, MIR196A2

## canaliculi
Genes: ABCB4, MMP9, PPARA, RGN

